Organism: Homo sapiens
Source: Human Phenotype Ontology gene annotations

Genes with this phenotype in their diseases (38):
- LMNA (lamin A/C): Familial dilated cardiomyopathy with conduction defect due to LMNA mutation (ORPHA:300751, very frequent)
- SELENON (selenoprotein N): Rigid spine syndrome (ORPHA:97244, frequent)
- SCN5A (sodium voltage-gated channel alpha subunit 5): Isolated atrial standstill (ORPHA:1344, very frequent)
- MT-ND1 (mitochondrially encoded NADH dehydrogenase 1): Mitochondrial DNA-associated Leigh syndrome (ORPHA:255210, occasional); MELAS (ORPHA:550, occasional)
- CLCN1 (chloride voltage-gated channel 1): Thomsen and Becker disease (ORPHA:614, very rare)
- CREBBP (CREB binding lysine acetyltransferase): Rubinstein-Taybi syndrome due to 16p13.3 microdeletion (ORPHA:353281, occasional); Rubinstein-Taybi syndrome due to CREBBP mutations (ORPHA:353277, occasional)
- ATP1A3 (ATPase Na+/K+ transporting subunit alpha 3): Alternating hemiplegia of childhood (ORPHA:2131, occasional)
- MT-CO1 (mitochondrially encoded cytochrome c oxidase I): MELAS (ORPHA:550, occasional)
- MT-ATP6 (mitochondrially encoded ATP synthase 6): Mitochondrial DNA-associated Leigh syndrome (ORPHA:255210, occasional)
- SCN2A (sodium voltage-gated channel alpha subunit 2): Alternating hemiplegia of childhood (ORPHA:2131, occasional)
- CITED2 (Cbp/p300 interacting transactivator with ED-rich tail 2): Atrial septal defect, sinus venosus type (ORPHA:99105, frequent)
- MT-TH (mitochondrially encoded tRNA histidine): MELAS (ORPHA:550, occasional)
- SLC1A3 (solute carrier family 1 member 3): Alternating hemiplegia of childhood (ORPHA:2131, occasional)
- CACNA1A (calcium voltage-gated channel subunit alpha1 A): Alternating hemiplegia of childhood (ORPHA:2131, occasional)
- ATP1A2 (ATPase Na+/K+ transporting subunit alpha 2): Alternating hemiplegia of childhood (ORPHA:2131, occasional)
- MT-ND4 (mitochondrially encoded NADH dehydrogenase 4): Mitochondrial DNA-associated Leigh syndrome (ORPHA:255210, occasional); MELAS (ORPHA:550, occasional)
- CNBP (CCHC-type zinc finger nucleic acid binding protein): Proximal myotonic myopathy (ORPHA:606, occasional)
- SLC2A1 (solute carrier family 2 member 1): Alternating hemiplegia of childhood (ORPHA:2131, occasional)
- EP300 (EP300 lysine acetyltransferase): Rubinstein-Taybi syndrome due to EP300 haploinsufficiency (ORPHA:353284, occasional)
- MT-TS2 (mitochondrially encoded tRNA serine 2 (AGU/C)): MELAS (ORPHA:550, occasional)
- MT-TL2 (mitochondrially encoded tRNA leucine 2 (CUN)): Alternating hemiplegia of childhood (ORPHA:2131, occasional)
- MT-TQ (mitochondrially encoded tRNA glutamine): MELAS (ORPHA:550, occasional)
- MT-TW (mitochondrially encoded tRNA tryptophan): Mitochondrial DNA-associated Leigh syndrome (ORPHA:255210, occasional); MELAS (ORPHA:550, occasional)
- MT-ND2 (mitochondrially encoded NADH dehydrogenase 2): Mitochondrial DNA-associated Leigh syndrome (ORPHA:255210, occasional)
- MT-CO3 (mitochondrially encoded cytochrome c oxidase III): MELAS (ORPHA:550, occasional)
- MT-ND3 (mitochondrially encoded NADH dehydrogenase 3): Mitochondrial DNA-associated Leigh syndrome (ORPHA:255210, occasional)
- RHOBTB2 (Rho related BTB domain containing 2): Alternating hemiplegia of childhood (ORPHA:2131, occasional)
- MT-TS1 (mitochondrially encoded tRNA serine 1 (UCN)): MELAS (ORPHA:550, occasional)
- MT-ND5 (mitochondrially encoded NADH dehydrogenase 5): Mitochondrial DNA-associated Leigh syndrome (ORPHA:255210, occasional); MELAS (ORPHA:550, occasional)
- MT-TF (mitochondrially encoded tRNA phenylalanine): MELAS (ORPHA:550, occasional)
- NPPA (natriuretic peptide A): Isolated atrial standstill (ORPHA:1344, very frequent)
- MT-TK (mitochondrially encoded tRNA lysine): Mitochondrial DNA-associated Leigh syndrome (ORPHA:255210, occasional)
- TBX5 (T-box transcription factor 5): Holt-Oram syndrome (OMIM:142900, 14/36)
- ACTA1 (actin alpha 1, skeletal muscle): Rigid spine syndrome (ORPHA:97244, frequent)
- MT-TL1 (mitochondrially encoded tRNA leucine 1 (UUA/G)): Mitochondrial DNA-associated Leigh syndrome (ORPHA:255210, occasional); MELAS (ORPHA:550, occasional)
- MT-ND6 (mitochondrially encoded NADH dehydrogenase 6): Mitochondrial DNA-associated Leigh syndrome (ORPHA:255210, occasional); MELAS (ORPHA:550, occasional)
- MT-CO2 (mitochondrially encoded cytochrome c oxidase II): MELAS (ORPHA:550, occasional)
- MT-TV (mitochondrially encoded tRNA valine): Mitochondrial DNA-associated Leigh syndrome (ORPHA:255210, occasional)

Further genes annotated to more specific terms (139):
- ABCC9 (ATP binding cassette subfamily C member 9)
- ACADVL (acyl-CoA dehydrogenase very long chain)
- ACTC1 (actin alpha cardiac muscle 1)
- ACTN2 (actinin alpha 2)
- AGXT (alanine--glyoxylate aminotransferase)
- AKAP9 (A-kinase anchoring protein 9)
- ALPK3 (alpha kinase 3)
- ATP6V1E1 (ATPase H+ transporting V1 subunit E1)
- BANF1 (barrier to autointegration nuclear assembly factor 1)
- BRAF (B-Raf proto-oncogene, serine/threonine kinase)
- BTNL2 (butyrophilin like 2)
- CACNA1C (calcium voltage-gated channel subunit alpha1 C)
- CACNA1D (calcium voltage-gated channel subunit alpha1 D)
- CACNA1S (calcium voltage-gated channel subunit alpha1 S)
- CACNA2D1 (calcium voltage-gated channel auxiliary subunit alpha2delta 1)
- CACNB2 (calcium voltage-gated channel auxiliary subunit beta 2)
- CALM1 (calmodulin 1)
- CALM2 (calmodulin 2)
- CALM3 (calmodulin 3)
- CAPNS1 (calpain small subunit 1)
- CASQ2 (calsequestrin 2)
- CDC45 (cell division cycle 45)
- CDH2 (cadherin 2)
- CPT2 (carnitine palmitoyltransferase 2)
- CTNNA3 (catenin alpha 3)
- DEF6 (DEF6 guanine nucleotide exchange factor)
- DES (desmin)
- DMPK (DM1 protein kinase)
- DNMT3B (DNA methyltransferase 3 beta)
- DOHH (deoxyhypusine hydroxylase)
- DSG2 (desmoglein 2)
- DTNA (dystrobrevin alpha)
- DUX4 (double homeobox 4)
- DUX4L1 (double homeobox 4 like 1 (pseudogene))
- DYSF (dysferlin)
- EMD (emerin)
- EXOSC5 (exosome component 5)
- FHL1 (four and a half LIM domains 1)
- FLNC (filamin C)
- FRG1 (FSHD region gene 1)
- GABRA3 (gamma-aminobutyric acid type A receptor subunit alpha3)
- GATA4 (GATA binding protein 4)
- GATA6 (GATA binding protein 6)
- GJA5 (gap junction protein alpha 5)
- GLA (galactosidase alpha)
- GNAI2 (G protein subunit alpha i2)
- GNB2 (G protein subunit beta 2)
- GNB5 (G protein subunit beta 5)
- GPC3 (glypican 3)
- GPC4 (glypican 4)
- GPD1L (glycerol-3-phosphate dehydrogenase 1 like)
- GPX4 (glutathione peroxidase 4)
- GRIN1 (glutamate ionotropic receptor NMDA type subunit 1)
- GYG1 (glycogenin 1)
- HCN4 (hyperpolarization activated cyclic nucleotide gated potassium channel 4)
- HLA-DRB1 (major histocompatibility complex, class II, DR beta 1)
- JUP (junction plakoglobin)
- KCND3 (potassium voltage-gated channel subfamily D member 3)
- KCNE3 (potassium voltage-gated channel subfamily E regulatory subunit 3)
- KCNE5 (potassium voltage-gated channel subfamily E regulatory subunit 5)
- KCNH2 (potassium voltage-gated channel subfamily H member 2)
- KCNJ18 (potassium inwardly rectifying channel subfamily J member 18)
- KCNJ2 (potassium inwardly rectifying channel subfamily J member 2)
- KCNJ5 (potassium inwardly rectifying channel subfamily J member 5)
- KCNJ8 (potassium inwardly rectifying channel subfamily J member 8)
- KCNK3 (potassium two pore domain channel subfamily K member 3)
- KCNQ1 (potassium voltage-gated channel subfamily Q member 1)
- LAMP2 (lysosome associated membrane protein 2)
- LARS2 (leucyl-tRNA synthetase 2, mitochondrial)
- LDB3 (LIM domain binding 3)
- LEMD2 (LEM domain nuclear envelope protein 2)
- LMOD2 (leiomodin 2)
- LRP1 (LDL receptor related protein 1)
- MMP14 (matrix metallopeptidase 14)
- MMP2 (matrix metallopeptidase 2)
- MT-ATP8 (mitochondrially encoded ATP synthase 8)
- MT-CYB (mitochondrially encoded cytochrome b)
- MYBPC3 (myosin binding protein C3)
- MYH6 (myosin heavy chain 6)
- MYH7 (myosin heavy chain 7)
- MYL2 (myosin light chain 2)
- MYL4 (myosin light chain 4)
- MYOZ2 (myozenin 2)
- MYPN (myopalladin)
- NKX2-5 (NK2 homeobox 5)
- NRAP (nebulin related anchoring protein)
- PEX7 (peroxisomal biogenesis factor 7)
- PHYH (phytanoyl-CoA 2-hydroxylase)
- PIGU (phosphatidylinositol glycan anchor biosynthesis class U)
- PKP2 (plakophilin 2)
- PLEC (plectin)
- POLG2 (DNA polymerase gamma 2, accessory subunit)
- POMT2 (protein O-mannosyltransferase 2)
- POPDC1 (popeye domain cAMP effector 1)
- POPDC2 (popeye domain cAMP effector 2)
- PPP1CB (protein phosphatase 1 catalytic subunit beta)
- PRKAG2 (protein kinase AMP-activated non-catalytic subunit gamma 2)
- PRKG2 (protein kinase cGMP-dependent 2)
- PSEN1 (presenilin 1)
- PSEN2 (presenilin 2)
- PTPN11 (protein tyrosine phosphatase non-receptor type 11)
- RAF1 (Raf-1 proto-oncogene, serine/threonine kinase)
- RANGRF (RAN guanine nucleotide release factor)
- RMRP (RNA component of mitochondrial RNA processing endoribonuclease)
- RNASEH1 (ribonuclease H1)
- RRM2B (ribonucleotide reductase regulatory TP53 inducible subunit M2B)
- RYR2 (ryanodine receptor 2)
- SCN10A (sodium voltage-gated channel alpha subunit 10)
- SCN1B (sodium voltage-gated channel beta subunit 1)
- SCN2B (sodium voltage-gated channel beta subunit 2)
- SCN3B (sodium voltage-gated channel beta subunit 3)
- SCN4B (sodium voltage-gated channel beta subunit 4)
- SCNN1A (sodium channel epithelial 1 subunit alpha)
- SDHA (succinate dehydrogenase complex flavoprotein subunit A)
- SDHAF1 (succinate dehydrogenase complex assembly factor 1)
- SDHB (succinate dehydrogenase complex iron sulfur subunit B)
- SDHD (succinate dehydrogenase complex subunit D)
- SEMA3A (semaphorin 3A)
- SGO1 (shugoshin 1)
- SLC25A20 (solute carrier family 25 member 20)
- SLC4A3 (solute carrier family 4 member 3)
- SLMAP (sarcolemma associated protein)
- SMCHD1 (structural maintenance of chromosomes flexible hinge domain containing 1)
- SOX17 (SRY-box transcription factor 17)
- SYNE1 (spectrin repeat containing nuclear envelope protein 1)
- SYNE2 (spectrin repeat containing nuclear envelope protein 2)
- TBX20 (T-box transcription factor 20)
- TFR2 (transferrin receptor 2)
- TLL1 (tolloid like 1)
- TMEM43 (transmembrane protein 43)
- TNNC1 (troponin C1, slow skeletal and cardiac type)
- TNNI3K (TNNI3 interacting kinase)
- TNNT2 (troponin T2, cardiac type)
- TRDN (triadin)
- TRPM4 (transient receptor potential cation channel subfamily M member 4)
- TTN (titin)
- TTR (transthyretin)
- VEZF1 (vascular endothelial zinc finger 1)
- WSB2 (WD repeat and SOCS box containing 2)

Phenotype: Cardiac conduction abnormality
Any anomaly of the progression of electrical impulses through the heart.
Identifier: HP:0031546
Synonyms: Abnormality of cardiac conduction; Abnormality of cardiac conduction system; Cardiac conduction abnormalities; Cardiac conduction defects; Heart conduction disorder
Parent terms: is a Abnormality of cardiovascular system electrophysiology
Child terms with annotated genes: Abnormal atrioventricular conduction (102); Heart block (142)
